ICD10:J85
Homo sapiens, DISEASES (Jensen lab), knowledge channel; confidence from 1 to 5

Genes annotated directly: confidence 5, MedlinePlus (57):
- ABCA3 (ATP binding cassette subfamily A member 3)
- AKAP13 (A-kinase anchoring protein 13)
- ALK (ALK receptor tyrosine kinase)
- ATP11A (ATPase phospholipid transporting 11A)
- BRAF (B-Raf proto-oncogene, serine/threonine kinase)
- CDKN2A (cyclin dependent kinase inhibitor 2A)
- DDR2 (discoidin domain receptor tyrosine kinase 2)
- DKC1 (dyskerin pseudouridine synthase 1)
- DLEC1 (DLEC1 cilia and flagella associated protein)
- DPP9 (dipeptidyl peptidase 9)
- DSP (desmoplakin)
- EGFR (epidermal growth factor receptor)
- ELMOD2 (ELMO domain containing 2)
- ERBB2 (erb-b2 receptor tyrosine kinase 2)
- FAM13A (family with sequence similarity 13 member A)
- HLA-DPB1 (major histocompatibility complex, class II, DP beta 1)
- HLA-DRB1 (major histocompatibility complex, class II, DR beta 1)
- IRF1 (interferon regulatory factor 1)
- IVD (isovaleryl-CoA dehydrogenase)
- KEAP1 (kelch like ECH associated protein 1)
- KRAS (KRas proto-oncogene, GTPase)
- MAP2K1 (mitogen-activated protein kinase kinase 1)
- MAP3K8 (mitogen-activated protein kinase kinase kinase 8)
- MAPT (microtubule associated protein tau)
- MET (MET proto-oncogene, receptor tyrosine kinase)
- MICA (MHC class I polypeptide-related sequence A)
- MUC5B (mucin 5B, oligomeric mucus/gel-forming)
- NF1 (neurofibromin 1)
- NRAS (NRAS proto-oncogene, GTPase)
- NRG1 (neuregulin 1)
- PARN (poly(A)-specific ribonuclease)
- PIK3CA (phosphatidylinositol-4,5-bisphosphate 3-kinase catalytic subunit alpha)
- PPP2R1B (protein phosphatase 2 scaffold subunit Abeta)
- PRKN (parkin RBR E3 ubiquitin protein ligase)
- PTEN (phosphatase and tensin homolog)
- RASSF1 (Ras association domain family member 1)
- RB1 (RB transcriptional corepressor 1)
- RET (ret proto-oncogene)
- RIT1 (Ras like without CAAX 1)
- ROS1 (ROS proto-oncogene 1, receptor tyrosine kinase)
- RTEL1 (regulator of telomere elongation helicase 1)
- SFTPA1 (surfactant protein A1)
- SFTPA2 (surfactant protein A2)
- SFTPC (surfactant protein C)
- SLC34A2 (solute carrier family 34 member 2)
- SMARCA4 (SWI/SNF related BAF chromatin remodeling complex subunit ATPase 4)
- STK11 (serine/threonine kinase 11)
- STN1 (STN1 subunit of CST complex)
- TERC (telomerase RNA component)
- TERT (telomerase reverse transcriptase)
- TGFB1 (transforming growth factor beta 1)
- TINF2 (TERF1 interacting nuclear factor 2)
- TLR3 (toll like receptor 3)
- TOLLIP (toll interacting protein)
- TP53 (tumor protein p53)
- TSC1 (TSC complex subunit 1)
- TSC2 (TSC complex subunit 2)
